fatty acid synthase activity
Rattus norvegicus, Gene Ontology annotations

Catalysis of the reaction: acetyl-CoA + n malonyl-CoA + 2n NADPH + 2n H+ = long-chain fatty acid + n+1 CoA + n CO2 + 2n NADP+.

Identifier: GO:0004312
Synonyms: fatty-acid synthase activity
Parent terms: is a acyltransferase activity, transferring groups other than amino-acyl groups
Aspect: molecular function
Evidence codes: IBA biological aspect of ancestor; IDA direct assay; IEA electronic annotation; ISO sequence orthology

Genes annotated directly (1):
- Fasn (fatty acid synthase): enables, IDA PMID:15715522; IDA PMID:18062843; IDA PMID:21389266; IDA PMID:21569266; 3 more
